Organism: Mus musculus
Source: miEAA, NPInter mature

microRNAs (4):
- mmu-miR-182-5p
- mmu-miR-187-3p
- mmu-miR-324-5p
- mmu-miR-96-5p

microRNA set: NONMMUG018591
